Organism: Homo sapiens
Source: GenCC gene-disease validity submissions

Genes (1):
- MECP2 (methyl-CpG binding protein 2): definitive (x-linked, Ambry Genetics); definitive (x-linked, ClinGen) PMID:10508514 PMID:10854091; strong (x-linked, Labcorp Genetics (formerly Invitae)) PMID:11007980 PMID:11462237; supportive (x-linked, Orphanet) PMID:20301670; 2 more

Disease: Rett syndrome
Identifier: MONDO:0010726
